Organism: Homo sapiens
Source: ChEA3 tissue library, retina
Content: genes co-expressed with the factor in samples of this tissue

Co-expressed genes (300):
RNF185, NSFL1C, MANBAL, CES2, MED29, SPATA2, TRAPPC3, SLC9A8, ATP6AP1, ZNF174, PSMF1, GOT2, SUPT6H, AAR2, EPS15L1, RNF167, N4BP1, PRAF2, APP, EMC7, CTDNEP1, NFE2L1, UBN1, BET1L, TMEM230,
DEXI, SLC25A23, XBP1, TXNDC11, SRPRA, SYVN1, LRFN3, SUPT5H, TNK1, RSAD1, ZNF275, CCDC97, HM13, MIEN1, NMT1, PITPNA, DERL2, MUL1, PPP1R11, FECH, TXN2, CLPTM1, SLC35A4, LCMT1, TPP1,
RAB1A, NTN5, ABR, PIP4K2C, WIPF2, NCSTN, OSBPL1A, PI4K2A, GMPR2, SLC6A8, OS9, AC004754.3, ASMTL, TM2D2, BABAM2, SUMO3, ZNF784, ZDHHC9, ZNF416, BCAP31, MRPS6, ALAS1, PDK2, VPS25, LAMP2,
TMED10, TEX2, NUCB1, TUBG2, RP11-64B16.2, SLC61A1, BEST1, ATMIN, EEIG1, TMEM184B, MOCS1, AP3D1, ABI1, PELP1, PEPD, ZNF57, DENND1C, SDC2, TMEM143, SRR, ZCCHC3, NPC2, DHRS7B, TMEM219, GABARAP,
CD63, YTHDF1, SLC25A17, HIBADH, SCAMP4, GPS2, ERP29, CDPF1, TMEM268, GSK3A, VAC14, RPN2, ERGIC3, EPB41L4B, ESS2, MANF, ZNF444, FGFRL1, FIZ1, STX5, GPR107, HSD17B14, ZNF18, RAB27A, RAB5C,
PRKCD, R3HDM4, TBL1X, SERPINF1, USF2, CD79A, MRPL40, DAAM2, ZNF576, C17orf107, PEX12, ACOT8, HLCS, PRKCSH, DAZAP2, STIM1, DESI1, PRNP, MIF4GD, TMEM109, PAF1, RASGEF1A, TBC1D17, NRSN2, SEC24C,
KCTD11, SLC35H1, SLC46A1, COQ9, ZNF319, TMED9, MLLT1, LSR, MPV17L2, SNTB1, RNASEK, TMUB2, STK24, BFAR, TCF25, NFIX, AXIN2, SYS1, MSRB1, TRPM1, LYRM9, GLB1, DHRS3, PLPPR2, GNS,
TBC1D13, CDR2, CIC, TMEM38A, PHKA1, ABHD4, DGCR2, RAB11B, BAHD1, ZFYVE1, COASY, SMIM10L2B, CTNS, ERAL1, TRAPPC2L, PLD5, ATP6V0D1, ASB12, ALG12, RTCB, SLC2A12, MAGED1, TYRP1, DRG2, SNAP23,
PIAS3, ZBTB45, APLP1, NEU1, SNU13, ACTMAP, SLC3A2, NAA20, ATP6V0E1, TMEM208, GGA3, MPPE1, SLC6A13, AHCYL2, ARFIP2, IQSEC2, DUSP4, RAB3IL1, DMRTC1B, PTPN23, VPS18, NPRL3, BMP7, SPG21, PCBD1,
FLOT2, PSMC4, UBAP1, S1PR5, KLHL21, TM9SF4, PSEN1, VEGFB, TIMM22, AIFM1, ZSCAN32, REEP5, SERPINE3, TOM1, PCGF2, SOD1, ACO2, CYB5R1, SLC9A1, TMEM186, PIP5K1C, B9D1, SLC12A4, RP11-889L3.4, OGFOD1,
PPP1R3D, POLDIP2, CABYR, RDH11, FBXO7, ITGAV, PIGS, CHERP, CMTM4, BCO1, PSMC5, GORASP2, CTNNAL1, VGLL4, HSDL2, PPP2R5A, CA11, SPATA20, NSMCE1, SPHK2, SCAMP3, SERTAD3, GBA1, GPRC5C, EHD3,
SLC39A12, DERL1, SLC26A11, ATG13, NKIRAS2, SAP30BP, PCBP1, GORASP1, ARHGAP1, SUCLG1, CSTB, MFAP3L, OTUD5, GNA14, TRAPPC1, GDE1, ST6GALNAC2, APLN, YIPF2, SIRT2, SYMPK, RP11-326A19.5, DVL3, ARAF, SSR4

Transcription factor: CENPBD1 (CENPB DNA-binding domain containing 1, pseudogene)
